negative regulation of hair cycle
Canis lupus familiaris, Gene Ontology annotations

Any process that stops, prevents, or reduces the frequency, rate or extent of the cyclical phases of growth (anagen), regression (catagen), quiescence (telogen), and shedding (exogen) in the life of a hair.

Identifier: GO:0042636
Synonyms: down regulation of hair cycle; down-regulation of hair cycle; downregulation of hair cycle
Parent terms: is a regulation of hair cycle; is a negative regulation of multicellular organismal process
Regulates: negatively regulates hair cycle
Aspect: biological process
Evidence codes: IEA electronic annotation

Genes annotated directly (1):
- TRPV3 (transient receptor potential cation channel subfamily V member 3): involved in, IEA
